Disease: Loeys-Dietz syndrome
Species: Rattus norvegicus
Database: Rat Genome Database disease ontology annotations
Description: A syndrome that is characterized by increased risk of aortic aneurysm and dissection, elongated limbs, hypertelorism, bifid uvula and easy skin bruising due to mutations in TGFB3 that results in connective tissue defects.
Identifier: DOID:0050466
Synonyms: aortic and cerebral aneurysm with arterial tortuosity and skeletal manifestations; Loeys Dietz aortic aneurysm syndrome; Loeys Dietz syndrome, type 1A; Marfanoid disorder with craniosynostosis, type 2
Parent terms: is a autosomal dominant disease; is a Marfan syndrome; is a craniosynostosis; is a aortic aneurysm; is a Dissecting Aneurysm; is a Craniofacial Abnormalities
Child terms with annotated genes: Loeys-Dietz syndrome 6 (1); Loeys-Dietz syndrome 4 (2); Loeys-Dietz syndrome 2 (4); Loeys-Dietz syndrome 1 (2); Loeys-Dietz syndrome 5 (1); Loeys-Dietz syndrome 3 (1); Loeys-Dietz Syndrome, Type 1b (1)
Evidence codes: ISO sequence orthology; ISS sequence or structural similarity

Genes annotated directly (10):
- Abca3 (ATP binding cassette subfamily A member 3): ISO from ClinVar PMID:17517255
- Fbn1 (fibrillin 1): ISO from ClinVar PMID:10766875
- Fbn2 (fibrillin 2): ISO from ClinVar PMID:25741868
- Mylk (myosin light chain kinase): ISO from ClinVar PMID:28492532
- Smad2 (SMAD family member 2): ISO from ClinVar PMID:16199547
- Smad3 (SMAD family member 3): ISO from ClinVar PMID:16199547; ISO from ClinVar PMID:17576681; ISO from ClinVar PMID:21217753; 1 more
- Tgfb2 (transforming growth factor, beta 2): ISO from ClinVar PMID:10611753; ISO from ClinVar PMID:16199547; ISO from CTD PMID:22772368; 1 more
- Tgfb3 (transforming growth factor, beta 3): ISO from CTD; ISO from ClinVar PMID:23824657; ISO from ClinVar PMID:28492532
- Tgfbr1 (transforming growth factor, beta receptor 1): ISO from ClinVar PMID:10025408; ISO from ClinVar PMID:15731757; ISO from CTD PMID:20358619; 1 more
- Tgfbr2 (transforming growth factor, beta receptor 2): ISO from ClinVar PMID:11212236; ISO from CTD PMID:15235604; ISO from ClinVar PMID:15235604; 1 more

Further genes annotated to more specific terms (2):
- Acox1 (acyl-CoA oxidase 1)
- Tmpo (thymopoietin)
